Organism: Macaca mulatta
Source: Gene Ontology annotations
Aspect: biological process
Evidence codes: IEA electronic annotation

Genes annotated directly: involved in, IEA (9):
EVI5L, KAT7, MAP2K3, MAP2K6, MAP2K7, MAP3K20, MAPK11, MAPK14, USP25

Further genes annotated to more specific terms (8):
MAP3K13, MAPK8, MAPK3, MAPK13, MAP3K5, MAPK1, TAOK2, MAP3K7

GO term: stress-activated protein kinase signaling cascade
The series of molecular signals in which a stress-activated protein kinase (SAPK) cascade relays a signal.
Identifier: GO:0031098
Synonyms: SAPK signaling pathway; SAPK signalling pathway; stress-activated protein kinase signaling pathway; stress-activated protein kinase signalling pathway
Parent terms: is a cellular response to stress; is a intracellular signal transduction
Child terms with annotated genes: stress-activated MAPK cascade (12)
